H3K27me3_CD3 Primary Cells
Homo sapiens, Harmonizome dataset Roadmap Epigenomics Histone Modification Site Profiles

Set type: histone modification site profile
Association: gene-histone modification site profile associations by modification of histone near gene in cell or tissue
Measurement: histone DNA-binding by ChIP-seq

Genes (857):
A4GALT, A4GNT, AADAT, ABCA1, ABCB7, ABCC13, ABCC6P1, ABCG4, ABHD12B, ABO, ACOT12, ACOT9, ACR, ACSM4, ACSS3, ACVRL1, ADAM12, ADAM19, ADAM21P1, ADAMTS1, ADAMTS20, ADAMTSL1, ADAMTSL4, ADCY8, ADGRA1,
ADGRB3, ADGRG6, ADGRV1, ADORA2A-AS1, ADRB1, AGBL4, AGTR1, AHNAK, AHNAK2, AHSG, AIFM2, AIRE, AK1, AKAIN1, AKR7L, ALAS2, ALCAM, ALDH1L2, ALG13, AMPH, ANKLE1, ANKRD53, ANKUB1, ANO3, ANO4,
ANPEP, ANXA3, ANXA5, AP1M2, AP3B2, APLNR, ARHGAP24, ARHGEF12, ARHGEF17, ARK2C, ARMCX2, ARMCX4, ARSJ, ASAH2, ASCL4, ASXL3, ATP1A2, ATP1B2, ATP9A, AZGP1, BAALC-AS2, BEND4, BEND6, BEST2, BEX1,
BHMT, BHMT2, BMPR1B, BOLL, BRINP2, BRINP3, BSND, BSPRY, BTC, BTG4, BTN1A1, C10orf67, C11orf87, C12orf56, C1QL3, C1QTNF12, C1QTNF4, C1S, C2CD4A, C3orf80, C4orf36, C6orf141, C8orf34, C8orf48, C9orf50,
CA3, CA7, CABCOCO1, CACNB2, CADPS2, CAPS2, CASC15, CASQ1, CASR, CAVIN1, CBLN4, CCDC149, CCDC160, CCDC169, CCDC169-SOHLH2, CCDC170, CCDC74B, CCDC80, CCDC81, CCK, CCL2, CCN2, CCN3, CD302, CD33,
CD70, CDA, CDCP1, CDH6, CDO1, CDRT7, CDX4, CECR7, CER1, CERKL, CES5A, CFAP221, CFAP300, CFAP43, CFAP91, CFAP96, CFTR, CGA, CHGA, CHL1, CHMP4C, CHRNB2, CHST13, CHST4, CHST5,
CIBAR1, CIBAR1-DT, CIITA, CIMAP1D, CLDN11, CLDN6, CLDN9, CLIC6, CLRN2, CMTM2, CNFN, CNGA2, CNRIP1, CNTN2, CNTN4, CNTNAP2, CNTNAP4, CNTNAP5, COBLL1, COCH, COL1A2, COL21A1, COL24A1, COL6A5, COL7A1,
COL8A1, COLEC11, COX6B2, CPE, CPLX1, CPLX3, CPLX4, CPNE4, CPNE7, CPNE8, CPT1A, CR1L, CRABP1, CRB3, CRCT1, CREB3L1, CRIP3, CRMA, CRNKL1, CRTAC1, CRYGD, CSF1, CSPG5, CST6, CT83,
CTAGE1, CTNNA3, CTNND2, CXCL1, CXCL5, CXCL6, CYP11B2, CYP2F1, CYP4F22, CYP7B1, DAB2, DACH2, DCD, DDIT4L, DDX53, DEFB134, DELEC1, DEUP1, DGCR5, DGKG, DIRAS1, DKKL1, DLEU7, DLG3, DLGAP1,
DMGDH, DMRT2, DNAAF6, DNAH9, DNASE1L2, DOCK5, DOK6, DPPA4, DPY19L2P4, DPYS, DPYSL2, DPYSL3, DRC1, DRD1, DRD3, DSC2, DTNA, DYNC1I1, DYSF, ECT2L, EDA, EFEMP1, EGFEM1P, ELN, EMILIN2,
EMX2, EPCAM, EPHA5, EPHA7, EPHX3, EPN3, EREG, ERICH4, ERICH5, ESYT3, ETV5, EVA1C, EVC, EXOC3L2, F2R, FA2H, FAAH, FABP7, FAIM2, FAM110B, FAM131B, FAM133A, FAM13C, FAM171B, FAM24B,
FAM24B-CUZD1, FAM3B, FAT4, FBLN1, FBN1, FBN3, FBP2, FCN2, FERMT2, FES, FGF10, FGF12, FGF5, FGG, FHL5, FIBCD1, FIGN, FLNC, FLT3, FMN1, FMN2, FN1, FOLH1, FREM2, FRK,
FRMD4A, FRMD6, FRRS1L, FSIP2, FUT9, FXYD6-FXYD2, G0S2, GABRA3, GABRB1, GABRG3, GADL1, GALNT13, GALNT8, GALNTL6, GASK1A, GCKR, GCSAML, GDAP1L1, GDF10, GFRA3, GGTA1P, GIPC2, GJD2, GLRA1, GLRA2,
GLRA3, GLRB, GNAO1-AS1, GNAS, GNB4, GNG11, GNG12, GNMT, GOLM1, GPC6, GPR139, GPR149, GPR158, GPR173, GPR25, GPR37, GPR39, GPR6, GPR78, GPRC5A, GPRC5C, GPT2, GPX3, GPX6, GRIA1,
GRIN2D, GRIN3A, GRIP2, GRM3, GUCY1A2, GXYLT2, H2AC2P, HAO2, HAPLN1, HAS3, HCN1, HCRTR1, HEY2, HMCN1, HORMAD2, HS3ST1, HS6ST3, HSD17B14, HSD3BP4, HSPA7, HTR2A, IL12A, IL12RB2, IL13RA1, IL17C,
IL17RD, INPP4B, IQCF2, IQCF4P, ITGB5, ITGB8, JCAD, KATNAL2, KCNA1, KCNA5, KCNA6, KCNB2, KCND2, KCNE3, KCNE5, KCNF1, KCNIP4, KCNK12, KCNN2, KCNV1, KDR, KIF21A, KIFC3, KIRREL2, KLHDC7A,
KLHDC8A, KLHL13, KLHL14, KLHL35, KLK8, KRT37, KRT74, KRTAP1-1, KRTAP4-8, KRTAP5-10, KRTAP5-7, KRTAP9-3, KRTDAP, KY, L3MBTL4, LAMA1, LAMC1, LAMC2, LAMP3, LATS2, LCE1D, LCE1E, LCE2A, LCE3A, LGALS3,
LGI3, LHCGR, LILRB2, LINC00323, LINC00485, LINC02872, LINC02897, LMOD1, LMTK1, LOC100133461, LOC100287846, LOC100289656, LOC100507194, LOC148709, LOC399815, LOC400548, LOC442028, LOC644554, LOC646214, LOC653486, LOC653653, LOC730102, LPCAT2, LPO, LRIT2,
LRRK2, LSR, LTBR, LURAP1L, MACROD2, MAGEL2, MAGI2, MAJIN, MAOB, MAP6, MAP7D2, MARCHF1, MCC, MCHR1, MCHR2, MCIDAS, MCOLN2, ME1, MEGF11, MEOX2, MESP2, METTL21C, METTL24, MFAP2, MGARP,
MGLL, MIAT, MIR182, MIR203A, MIR203B, MIR205HG, MIR2117, MIR22, MIR3150A, MIR34B, MIR3659, MIR3687-1, MIR3690, MIR4427, MIR4497, MIR4508, MIR483, MIR585, MIR596, MIR598, MIR9-1, MIR9-2HG, MKX, MMP13, MMP16,
MMP24, MNS1, MOGAT1, MRGPRX1, MSC, MSRB3, MSX1, MTNR1A, MUCL3, MXRA5, MYH11, MYL2, MYO10, MYOF, MYT1, NACAD, NALCN, NAP1L3, NAT2, NAT8B, NBPF3, NCAM1, NECAB1, NEK5, NETO2,
NEUROD6, NFAM1, NFE2, NHSL2, NID2, NIM1K, NKAIN2, NKRF, NLRP12, NLRP14, NMBR, NMRK2, NMU, NMUR1, NNMT, NODAL, NOL3, NOL4, NOTUM, NOVA1, NOVA2, NPB, NPFFR1, NPFFR2, NPM2,
NPNT, NPS, NPW, NPY, NPY2R, NR0B1, NR2F1, NRCAM, NRG1, NRP1, NUDT10, NUP62CL, NWD2, OBSL1, OLFM3, OPCML, OPRD1, OR10H1, OR1E2, OR1J1, OR1N1, OR1S2, OR2C1, OR2S2, OR4X1,
OR52B2, OR52H1, OR56B1, OR6C1, OR6C4, OR6C74, OR7G3, OR9K2, P2RY6, P4HA2, PABIR3, PAK5, PCDHA13, PCDHAC1, PCDHAC2, PCDHB16, PDE5A, PDGFC, PDPN, PDZRN3, PFN3, PGBD1, PGLYRP1, PGLYRP4, PGM5,
PHLDA2, PHYHIPL, PI3, PIANP, PIEZO2, PITPNM3, PKHD1L1, PKP2, PLA2G3, PLA2G7, PLAAT1, PLAAT5, PLAC1, PLCB4, PLCD4, PLCXD1, PLCXD3, PLEK2, PLIN5, PLOD2, PLPPR4, PLSCR4, PLXDC2, PLXNB2, PON3,
POU2AF3, PPP1R2C, PPP1R3C, PPP1R42, PRDM14, PRDM7, PRIMA1, PRKD1, PRMT8, PROK1, PROK2, PRR16, PRR18, PRSS35, PRTG, PRUNE2, PSD2, PSEN2, PSKH2, PTCHD4, PTENP1, PTGER2, PTGS2, PTN, PTPN13,
PTPN14, PTPN3, PTPRZ1, PTX3, PXDC1, R3HDML, RAB9B, RADX, RAMP1, RAP2C, RARB, RASEF, RASIP1, RBP1, RETN, RFX4, RGL3, RGN, RGS4, RGS6, RGS7, RHBDF1, RHBDL1, RHBDL3, RHOBTB1,
RHOJ, RIC3, RIMS1, RNF175, RNF180, RNF217-AS1, RNF222, ROBO2, RPE65, RPS6KA2, RUSC2, RYR1, S100A7A, S1PR3, SACK1B, SACK1C, SAMD12, SASH1, SATB2, SCGB1B2P, SCGB1C1, SCGB1D1, SCGB3A2, SCIN, SCML2,
SCN4B, SCUBE2, SEC31B, SEMA3B, SEMA3C, SEMA3E, SEMA3F, SEMA6A, SEMA6D, SEPTIN3, SEPTIN5, SERPINB5, SERTAD4, SERTM1, SERTM2, SEZ6L, SFRP2, SGCD, SGCZ, SGK2, SH3RF1, SHOX, SHROOM4, SHTN1, SLC13A4,
SLC16A12, SLC17A1, SLC18A2, SLC1A1, SLC22A16, SLC25A21, SLC26A8, SLC27A2, SLC2A14, SLC34A2, SLC35F1, SLC35G2, SLC38A11, SLC49A3, SLC5A8, SLC6A14, SLC9A2, SLIT2, SNAI2, SNX7, SOWAHB, SOX13, SPAG1, SPAG17, SPANXN5,
SPI1, SPINT4, SPSB4, SRGAP1, SRL, SSTR1, SSTR2, ST6GALNAC2, STC1, STK26, STK32A, STK32B, STOML3, STXBP5L, SUN3, SUSD5, SYBU, SYCP2, SYK, SYNDIG1, SYNPO2, SYT1, SYT10, SYT16, SYT4,
SYT8, TAAR6, TACC1, TACR3, TBC1D8B, TBK1, TCEAL2, TCEAL5, TCL1B, TEKT2, TET1, TGFB1I1, THBD, THRB, TLL1, TM6SF2, TMC4, TMED11P, TMEM132C, TMEM132E-DT, TMEM17, TMEM176A, TMEM196, TMEM45A, TMEM51,
TMEM51-AS1, TMEM62, TMPRSS2, TMSB15A, TMSB15B, TNFRSF11A, TNFRSF13C, TNFRSF18, TNNC2, TNR, TNS3, TOX3, TRPA1, TRPC7, TRPM3, TRPM6, TSLP, TSPAN19, TTC12, TUBA8, TUBB6, TWIST2, TXLNG, UACA, UGGT2,
UGT1A10, UNC80, UPK3A, USP43, VTRNA2-1, VWDE, WFDC12, WIPF3, WNK2, WNT2, WSCD2, XK, ZBTB16, ZBTB47, ZFP37, ZFR2, ZNF214, ZNF300, ZNF300P1, ZNF334, ZNF365, ZNF366, ZNF385B, ZNF483, ZNF560,
ZNF663P, ZNF667, ZNF702P, ZNF804B, ZNF883, ZSCAN18, ZSWIM2
